Organism: Mus musculus
Source: Enrichr library MGI Mammalian Phenotype 2017
Set type: genes associated with a phenotype

Genes (44):
- Arsb (arylsulfatase B)
- Atl1 (atlastin GTPase 1)
- Atp7a (ATPase, copper transporting, alpha polypeptide)
- Col1a1 (collagen, type I, alpha 1)
- Col2a1 (collagen, type II, alpha 1)
- Col7a1 (collagen, type VII, alpha 1)
- Csf1 (colony stimulating factor 1 (macrophage))
- Dnah11 (dynein, axonemal, heavy chain 11)
- Dnase1l2 (deoxyribonuclease 1-like 2)
- Dync2h1 (dynein cytoplasmic 2 heavy chain 1)
- Eda (ectodysplasin-A)
- Fbn2 (fibrillin 2)
- Flvcr1 (feline leukemia virus subgroup C cellular receptor 1)
- Fmn1 (formin 1)
- Gas1 (growth arrest specific 1)
- Gdap1 (ganglioside-induced differentiation-associated-protein 1)
- Gdf5 (growth differentiation factor 5)
- Hoxa13 (homeobox A13)
- Hoxd13 (homeobox D13)
- Idua (iduronidase, alpha-L)
- Jag2 (jagged 2)
- Kl (klotho)
- Krt10 (keratin 10)
- Krt5 (keratin 5)
- Lama5 (laminin, alpha 5)
- Lrp4 (low density lipoprotein receptor-related protein 4)
- Mks1 (MKS transition zone complex subunit 1)
- Mtmr2 (myotubularin related protein 2)
- Mysm1 (myb-like, SWIRM and MPN domains 1)
- Nabp2 (nucleic acid binding protein 2)
- Nsdhl (NAD(P) dependent steroid dehydrogenase-like)
- Pcsk5 (proprotein convertase subtilisin/kexin type 5)
- Rdh10 (retinol dehydrogenase 10 (all-trans))
- Ror2 (receptor tyrosine kinase-like orphan receptor 2)
- Rpl38 (ribosomal protein L38)
- Rspo2 (R-spondin 2)
- Sc5d (sterol-C5-desaturase)
- Shank3 (SH3 and multiple ankyrin repeat domains 3)
- Shh (sonic hedgehog signaling molecule)
- Slurp1 (secreted Ly6/Plaur domain containing 1)
- Smoc1 (SPARC related modular calcium binding 1)
- Tmpo (thymopoietin)
- Wnt5a (WNT family member 5A)
- Zic2 (zinc finger protein of the cerebellum 2)

Gene list: MP:0000572 abnormal autopod morphology
